Organism: Homo sapiens
Source: ChEA3 tissue library, upper GI
Content: genes co-expressed with the factor in samples of this tissue

Co-expressed genes (300):
RP11-963H4.2, RPS6P21, PTMAP6, FTH1P4, AMY1C, SCT, RP11-546B8.3, RP11-641C17.4, TPT1P11, NODAL, PECAM1, RP11-311P8.2, BCLAF1P1, DGCR5, RP11-608O8.2, RPL7AP73, SDHAF4, OR7E148P, RPL15P20, SNRPEP4, RPL34P34, PRSS45P, NPM1P37, SLF1, RP1-290I10.2,
AC241585.1, RPL7L1P3, RP11-433P17.1, ZNF628, RP11-3D23.1, H2BC20P, OR7E126P, RGSL1, RPL7AP33, RRP7BP, DR1, RP11-6K23.1, RPL35AP19, RP11-244E17.1, RP11-252I14.2, CMC2, ZCCHC8, LUC7L, ALDH7A1, CEP170P1, ADAMTS14, AC241377.1, RP11-220I1.4, GOLGA8Q, PTGR2,
MITD1, HYCC2, RP11-47F1.1, OR7E46P, RP11-6C10.1, TBCAP2, RP11-70F11.2, RP1-99E18.2, TAS2R10, RFC4, VN1R1, AC006445.6, RP4-640E24.1, RPL21P4, MRPS22, MAEL, AASDHPPT, RAC1P2, RP4-765C7.2, CLSPN, LEP, CTC-512J12.7, NDUFV2, HLA-J, HNRNPA1P55,
RPS6P20, COPS8, COA6, DNAJC22, SCD5, SERTAD4BP, MRPS31, ELOBP1, FTLP1, ZNG1C, TNFRSF13C, TBC1D3L, FANCL, GOPC, CTD-2158P22.4, CFP, SFXN4, H2BC9, CEP57, RPS27L, JAGN1, RP11-302I18.1, KCNT2, CNEP1R1, ZNF430,
MTMR9LP, RP4-635E18.9, WDR36, LRRC37A, ZSCAN21, ZNF519, CTD-2311A18.1, EYA4, HLA-K, DNAJC18, CLCNKB, RP11-166B14.1, XKR5, SRSF10, CSPG4P12, AC105339.1, ZNF615, CIRSR, CTD-2562G15.2, MND1, DACT3, AGAP5, FAM227B, LDHAL6A, GUSBP3,
SMAD5, STKLD1, COPS6, LRRC74BNL, RNF7, MSC, NLGN3, IL23R, APPBP2, MSANTD1, COX5B, SLC14A2, TDH, ATP6V0E1P1, SLC25A25, SRRM1, NOTO, MCMDC2, RNF175, RASA4, ZRSR2P1, COX16, RPL7, LRRC55, NDUFA12,
NPY6RP, C5AR2, ATE1OSP, RP11-526D8.11, TREX1, SLC47A1, SMNDC1, AC027612.6, TEX30, NKPD1, UTP11, IFT43, MAGT1, NUDT9, CCDC66, COL23A1, SRMP2, KY, EXO5, RAB28P2, FKBP9P1, MRPS5, SNRPF, RILPL2, PTMA,
FAM9C, AP000705.8, SYT15, SARNP, ADRB1, ATG14, PTGIR, CLN5, TYMS, CNOT2, TMEM150B, ATP5MJ, TYW5, NKX3-2, RP11-423E7.1, CCDC122, TMEM209, NAP1L1P1, CCDC15, RP11-561N12.6, HNRNPKP3, HEATR4, ANGPT2, LRIF1, ANKRD20A19P,
H2AZ2, EAF2, RTF1, RP11-12M9.4, MRPS23, FAM153B, ATP5PBP1, RRN3P3, RP1-13D10.3, PUS7L, GEMIN7, CCDC9, ZNF486, ATAD5, SRP19, UBE2NL, FAM9B, GOLGA6L9, TXLNB, IPCEF1, CPAP, ZKSCAN8P1, RPS18P1, SNRPC, RNASEH2B,
SCARA3, LRRC69, RPL11, RAB28P3, FBXL7, BCAS2P2, MTRFR, TAS2R12P, ZNF625-ZNF20, ZBTB8B, GABPB1, AC105052.1, RFX8, MKRN9P, ZBTB25, RP11-501C14.9, RBM8A, GEMIN6, PLCE1, HSPE1P10, SNRPD1, IARS2P1, LYPD5, KBTBD2, QPRT,
HNRNPA1P5, PRORSD1P, SLTM, MYO18A, AL360294.1, ZCRB1, C15orf40, GALC, LACTB2, RP11-271C24.3, RAD52, CHST12, SNX22, RPL22P19, OR7E55P, MATCAP1, KLRK1, MARVELD3, EYS, FANCB, IRF1, FAM111B, PIGV, ZMAT5, C2orf80,
GPC6, TMEM204, RPS17P5, CASP16P, POLR2H, ANOS1, NCMAP, AUNIP, CCDC188, TMC2, COXFA4, KLHL22, VCAM1, DEPDC5, TIMM17A, MRPS6, ANAPC11, CAPRIN2, KCNE1, PAG1, ALDOAP1, GFER, OR11A1, POLA1, RPL36AP33

Transcription factor: ZNF567 (zinc finger protein 567)
